Organism: Canis lupus familiaris
Source: Gene Ontology annotations
Aspect: molecular function
Evidence codes: IEA electronic annotation

Genes annotated directly (3):
- PYGB: enables, IEA
- PYGL: enables, IEA
- PYGM: enables, IEA

GO term: 1,4-alpha-oligoglucan phosphorylase activity
Catalysis of the reaction: 1,4-alpha-D-glucosyl(n) + phosphate = 1,4-alpha-D-glucosyl(n-1) + alpha-D-glucose 1-phosphate.
Identifier: GO:0004645
Parent terms: is a hexosyltransferase activity
Child terms with annotated genes: glycogen phosphorylase activity (3)
